Organism: Homo sapiens
Source: miEAA, miRPathDB GO Biological process mature

microRNAs (11):
- hsa-let-7b-5p
- hsa-miR-1-3p
- hsa-miR-1296-5p
- hsa-miR-186-5p
- hsa-miR-376a-2-5p
- hsa-miR-378a-3p
- hsa-miR-424-5p
- hsa-miR-497-5p
- hsa-miR-615-3p
- hsa-miR-6838-5p
- hsa-miR-92a-2-5p

microRNA set: mRNA 3'-end processing
